OPTN (Homo sapiens): relations recorded in curated interaction databases

OPTN interacts with AARS1 (BioGRID) [PMID 33545068]; ABHD17C (IntAct) [PMID 32814053]; ABRAXAS2 (IntAct) [PMID 20195357]; ACACA (BioGRID) [PMID 33545068]; ACLY (BioGRID) [PMID 33545068]; ACP1 (IntAct) [PMID 32814053]; ACSS3 (IntAct) [PMID 32814053]; ACTG1 (BioGRID) [PMID 33545068]; ADI1 (BioGRID) [PMID 33545068]; AFG3L2 (BioGRID) [PMID 33545068]; AGGF1 (IntAct) [PMID 32814053]; AGPS (BioGRID) [PMID 33545068]; AIMP1 (IntAct/BioGRID) [PMID 28514442, 32296183, 33961781]; AK2 (BioGRID) [PMID 31723608]; AKAP1 (BioGRID) [PMID 31723608, 33545068]; AKAP6 (IntAct/BioGRID) [PMID 23414517]; ANKHD1 (BioGRID) [PMID 33545068]; ANKRD45 (IntAct) [PMID 32814053]; ANXA5 (IntAct) [PMID 32814053]; AP3B1 (IntAct) [PMID 32814053]; AP3D1 (BioGRID) [PMID 33545068]; APBB2 (IntAct) [PMID 32814053]; APP (BioGRID) [PMID 25126727]; ARFGAP1 (BioGRID) [PMID 33545068]; ARIH1 (BioGRID) [PMID 33545068].
OPTN interacts with ARL16 (IntAct) [PMID 32814053]; ARL2 (BioGRID) [PMID 33545068]; ARMC10 (BioGRID) [PMID 31723608]; ARMCX2 (BioGRID) [PMID 31723608]; ARMCX3 (BioGRID) [PMID 31723608]; ARRDC3 (IntAct/BioGRID) [PMID 32296183]; ASB4 (IntAct) [PMID 32814053]; ASCL4 (IntAct) [PMID 32814053]; ASMTL (IntAct) [PMID 32814053]; ASS1 (BioGRID) [PMID 33545068]; ATF1 (BioGRID) [PMID 31723608]; ATG14 (BioGRID) [PMID 31723608]; ATG16L1 (BioGRID) [PMID 29133525]; ATG2A (BioGRID) [PMID 31723608]; ATG2B (BioGRID) [PMID 31723608]; ATG5 (BioGRID) [PMID 27879200, 29133525]; ATG9A (BioGRID) [PMID 32556086]; ATL1 (IntAct) [PMID 32814053]; ATP2B4 (BioGRID) [PMID 33961781]; ATP5F1A (BioGRID) [PMID 33545068]; ATP5F1EP2 (BioGRID) [PMID 33545068]; ATP6V1H (BioGRID) [PMID 33545068]; BABAM2 (BioGRID) [PMID 22863883]; BCKDHB (BioGRID) [PMID 31723608]; BCL2L13 (BioGRID) [PMID 31723608].
OPTN interacts with BEGAIN (IntAct) [PMID 32814053]; BIRC2 (IntAct/BioGRID) [PMID 30561431]; BIRC5 (IntAct) [PMID 32814053]; BIRC6 (BioGRID) [PMID 31213539]; BRAT1 (BioGRID) [PMID 33545068]; BRIX1 (BioGRID) [PMID 33545068]; BRWD1 (IntAct) [PMID 32814053]; BSCL2 (IntAct) [PMID 32814053]; BTN3A2 (IntAct) [PMID 32814053]; BTNL2 (IntAct) [PMID 32814053]; C15orf32 (IntAct) [PMID 32814053]; C17orf67 (IntAct) [PMID 32814053]; C8orf48 (IntAct) [PMID 32814053]; CACYBP (BioGRID) [PMID 33545068]; CAD (BioGRID) [PMID 33545068]; CALCOCO2 (BioGRID) [PMID 31723608, 33545068]; CALM1 (BioGRID) [PMID 15840729]; CALM2 (BioGRID) [PMID 15840729]; CALM3 (BioGRID) [PMID 15840729]; CAND1 (BioGRID) [PMID 33545068]; CAPN1 (IntAct) [PMID 32814053]; CAPRIN1 (BioGRID) [PMID 33545068]; CASP8 (BioGRID) [PMID 27552911]; CBS (BioGRID) [PMID 33545068]; CCDC13 (IntAct/BioGRID) [PMID 32296183].
OPTN interacts with CDC23 (IntAct/BioGRID) [PMID 21516116, 25416956, 25910212]; CDC34 (BioGRID) [PMID 31723608]; CDC37 (BioGRID) [PMID 33545068]; CDK1 (BioGRID) [PMID 33545068]; CDK2 (BioGRID) [PMID 33545068]; CDK5RAP1 (BioGRID) [PMID 31723608]; CDK7 (BioGRID) [PMID 33545068]; CDKN1A (BioGRID) [PMID 19609363]; CDKN2A (BioGRID) [PMID 33545068]; CENPA (IntAct) [PMID 32814053]; CENPB (IntAct) [PMID 20195357]; CEP250 (IntAct) [PMID 32814053]; CEP72 (IntAct) [PMID 32814053]; CFAP20 (BioGRID) [PMID 33545068]; CFL1 (IntAct) [PMID 32814053]; CFTR (IntAct) [PMID 35156780]; CHCHD3 (BioGRID) [PMID 31723608]; CIMAP1D (IntAct) [PMID 32814053]; CISD1 (BioGRID) [PMID 31723608]; CLTC (IntAct/BioGRID) [PMID 23414517]; CMYA5 (IntAct/BioGRID) [PMID 23414517]; CNIH3 (IntAct) [PMID 32814053]; COA7 (BioGRID) [PMID 31723608]; COL18A1 (BioGRID) [PMID 33545068]; COPG1 (BioGRID) [PMID 33545068].
OPTN interacts with COQ6 (BioGRID) [PMID 33545068]; CPN1 (IntAct) [PMID 32814053]; CPT1A (BioGRID) [PMID 31723608]; CROCC (BioGRID) [PMID 33545068]; CRYM (IntAct) [PMID 32814053]; CSNK1D (BioGRID) [PMID 33545068]; CSNK2A1 (BioGRID) [PMID 36736316]; CSNK2A2 (BioGRID) [PMID 36736316]; CSNK2A3 (BioGRID) [PMID 36736316]; CSTF1 (BioGRID) [PMID 33545068]; CXCR6 (BioGRID) [PMID 33545068]; CYCS (BioGRID) [PMID 31723608]; CYLD (BioGRID) [PMID 21408173, 25923723]; DARS2 (BioGRID) [PMID 33545068]; DAZAP2 (IntAct/BioGRID) [PMID 25416956, 32296183]; DCAF13 (BioGRID) [PMID 33545068]; DCAF4 (BioGRID) [PMID 32014991]; DCUN1D5 (BioGRID) [PMID 33545068]; DDX39A (BioGRID) [PMID 33545068]; DDX59 (BioGRID) [PMID 33545068]; DHFR (BioGRID) [PMID 31723608]; DHX29 (BioGRID) [PMID 31723608]; DKK4 (IntAct) [PMID 32814053]; DLGAP5 (BioGRID) [PMID 33545068]; DNM1L (BioGRID) [PMID 31723608].
OPTN interacts with DNM2 (IntAct/BioGRID) [PMID 32814053, 33545068]; DOCK8 (BioGRID) [PMID 31723608]; DPP9 (IntAct) [PMID 32814053]; DST (IntAct/BioGRID) [PMID 23414517]; DUS3L (IntAct) [PMID 32814053]; DYNC1H1 (BioGRID) [PMID 33545068]; DYNLL1 (BioGRID) [PMID 35271311]; DYNLL2 (BioGRID) [PMID 33961781, 35271311]; DYSF (IntAct/BioGRID) [PMID 23414517]; DZIP1 (IntAct/BioGRID) [PMID 23414517]; EBNA1BP2 (IntAct) [PMID 20195357]; EBP (BioGRID) [PMID 33545068]; EEF1B2 (BioGRID) [PMID 33545068]; EIF3M (BioGRID) [PMID 33545068]; EIF4A2 (BioGRID) [PMID 33545068]; EIF4G2 (IntAct) [PMID 20195357]; EIF5A (BioGRID) [PMID 33545068]; EIF5A2 (IntAct/BioGRID) [PMID 21903422]; ELAC2 (BioGRID) [PMID 33545068]; ELAVL1 (BioGRID) [PMID 33545068]; EMCN (HPRD) [PMID 11418125]; ENTPD2 (IntAct) [PMID 32814053]; ENTREP1 (IntAct/BioGRID) [PMID 21516116]; EPB41 (BioGRID) [PMID 33961781]; EPHX1 (BioGRID) [PMID 33961781].
OPTN interacts with EPS15 (BioGRID) [PMID 17626244, 31723608]; EPS8L2 (BioGRID) [PMID 33545068]; ESRP1 (IntAct) [PMID 32814053]; EWSR1 (BioGRID) [PMID 31723608]; EXOSC3 (BioGRID) [PMID 33545068]; FAF1 (BioGRID) [PMID 31723608]; FIS1 (BioGRID) [PMID 31723608]; FLII (HPRD) [PMID 10366446]; FOS (HPRD) [PMID 15867431]; FTH1 (IntAct/BioGRID) [PMID 23414517]; FUBP1 (BioGRID) [PMID 33545068]; FUS (BioGRID) [PMID 31723608]; FXR2 (IntAct) [PMID 32814053]; GABARAP (IntAct/BioGRID) [PMID 21617041, 31723608, 37219487]; GABARAPL1 (IntAct/BioGRID) [PMID 21617041, 31723608, 37219487]; GABARAPL2 (IntAct/BioGRID) [PMID 21617041, 31723608, 37219487]; GABRG1 (IntAct) [PMID 32814053]; GCDH (BioGRID) [PMID 33545068]; GCLM (BioGRID) [PMID 33545068]; GDAP1 (IntAct) [PMID 32814053]; GFPT1 (BioGRID) [PMID 33545068]; GGCT (BioGRID) [PMID 33545068]; GIGYF2 (BioGRID) [PMID 31723608]; GLO1 (BioGRID) [PMID 33545068]; GLYR1 (IntAct) [PMID 32814053].
OPTN interacts with GNAI2 (BioGRID) [PMID 33545068]; GNAI3 (BioGRID) [PMID 33545068]; GNAS (IntAct/BioGRID) [PMID 20195357]; GP1BA (HPRD) [PMID 9092683]; GPANK1 (IntAct) [PMID 32814053]; GPD2 (BioGRID) [PMID 31723608]; GRM1 (BioGRID) [PMID 16091361]; GSR (BioGRID) [PMID 33545068]; GTF3A (HPRD) [PMID 10756201]; H1-2 (BioGRID) [PMID 33545068]; H2AZ2 (BioGRID) [PMID 33545068]; H3C13 (IntAct) [PMID 32814053]; H3C14 (IntAct) [PMID 32814053]; H3C15 (IntAct) [PMID 32814053]; HACE1 (IntAct/BioGRID) [PMID 25026213]; HADHA (BioGRID) [PMID 33545068]; HAND2 (IntAct) [PMID 32814053]; HCCS (BioGRID) [PMID 31723608]; HDAC10 (IntAct) [PMID 32814053]; HDGF (BioGRID) [PMID 31723608]; HEXA (BioGRID) [PMID 33545068]; HK2 (BioGRID) [PMID 31723608]; HLA-DPB1 (IntAct) [PMID 32814053]; HMGN2 (BioGRID) [PMID 33545068]; HNRNPDL (BioGRID) [PMID 31723608].
OPTN interacts with HNRNPH2 (BioGRID) [PMID 33545068]; HNRNPUL1 (BioGRID) [PMID 33545068]; HRAS (BioGRID) [PMID 30639242]; HSF2BP (IntAct/BioGRID) [PMID 32296183]; HSPA1A (BioGRID) [PMID 32687490]; HSPA1B (BioGRID) [PMID 32687490]; HSPA4 (BioGRID) [PMID 35831314]; HSPA7 (BioGRID) [PMID 32687490]; HSPA8 (BioGRID) [PMID 32687490]; HSPA9 (IntAct) [PMID 20195357]; HSPB1 (IntAct/BioGRID) [PMID 25277244]; HSPD1 (BioGRID) [PMID 30945962, 33545068]; HSPE1 (BioGRID) [PMID 33545068]; HTR1E (IntAct) [PMID 32814053]; HTT (BIND/IntAct/BioGRID/HPRD) [PMID 9700202, 11137014, 17500595, 23275563, 29394115, 30886048 and 2 more]; IARS1 (BioGRID) [PMID 33545068]; IK (IntAct) [PMID 32814053]; IKBKB (BioGRID) [PMID 29474632]; IKBKG (BioGRID) [PMID 27552911]; IL4I1 (IntAct) [PMID 32814053]; ILVBL (BioGRID) [PMID 33545068]; IMMT (BioGRID) [PMID 31723608]; IRAK1 (BioGRID) [PMID 28882891]; IRF8 (IntAct) [PMID 32814053]; IRGM (IntAct) [PMID 32814053].
OPTN interacts with ITCH (BioGRID) [PMID 33545068]; JADE1 (IntAct) [PMID 32814053]; JAK2 (BioGRID) [PMID 34707127]; JAK3 (BioGRID) [PMID 34707127]; KANSL1L (IntAct/BioGRID) [PMID 23414517]; KCTD17 (IntAct/BioGRID) [PMID 21903422]; KDM3B (BioGRID) [PMID 33545068]; KEAP1 (BioGRID) [PMID 31723608]; KHNYN (BioGRID) [PMID 31723608]; KIAA0825 (IntAct) [PMID 32814053]; KIF23 (BioGRID) [PMID 33545068]; KLHDC10 (BioGRID) [PMID 33545068]; KPNA4 (BioGRID) [PMID 33545068]; KRTAP9-2 (IntAct) [PMID 32814053]; LARP1 (BioGRID) [PMID 33545068]; LARS1 (BioGRID) [PMID 33545068]; LARS2 (BioGRID) [PMID 33545068]; LASP1 (IntAct) [PMID 32814053]; LDHA (BioGRID) [PMID 33545068]; LDHAL6B (IntAct) [PMID 32814053]; LETM1 (BioGRID) [PMID 33961781]; LGALS3 (BioGRID) [PMID 30404831]; LGALS9 (BioGRID) [PMID 34225486]; LITAF (IntAct/BioGRID) [PMID 25910212, 32814053]; LNX2 (IntAct/BioGRID) [PMID 21516116, 29892012, 31515488].
OPTN interacts with LPXN (IntAct) [PMID 32814053]; LYRM7 (BioGRID) [PMID 33545068]; MACF1 (IntAct) [PMID 20195357]; MAGEA1 (BioGRID) [PMID 33545068]; MAP1LC3A (IntAct/BioGRID) [PMID 21617041, 25026213, 37219487]; MAP1LC3B (IntAct/BioGRID) [PMID 21617041, 23805866, 25026213, 30679426, 32296703]; MAP1LC3C (IntAct/BioGRID) [PMID 26451915, 37219487]; MAP2K1 (BioGRID) [PMID 33545068]; MAP3K7 (BioGRID) [PMID 31723608]; MAPT (IntAct) [PMID 35063084]; MARCHF5 (BioGRID) [PMID 31723608]; MARS2 (BioGRID) [PMID 33545068]; MAVS (BioGRID) [PMID 31723608, 33577621]; MECP2 (IntAct) [PMID 32814053]; MFF (BioGRID) [PMID 31723608]; MGARP (IntAct) [PMID 32814053]; MGAT4B (IntAct) [PMID 32814053]; MIEF1 (BioGRID) [PMID 31723608]; MIF (BioGRID) [PMID 33545068]; MKI67 (BioGRID) [PMID 33545068]; MKNK1 (IntAct) [PMID 32814053]; MMAB (IntAct) [PMID 32814053]; MOB1A (BioGRID) [PMID 33545068]; MPI (BioGRID) [PMID 33961781]; MPP1 (IntAct/BioGRID) [PMID 21903422].
OPTN interacts with MRPL22 (BioGRID) [PMID 33545068]; MRPS17 (BioGRID) [PMID 33545068]; MRTFA (IntAct) [PMID 32814053]; MTARC1 (BioGRID) [PMID 31723608]; MTCH2 (BioGRID) [PMID 31723608, 33545068]; MTFP1 (IntAct) [PMID 32814053]; MTHFD1L (BioGRID) [PMID 33545068]; MTMR4 (BioGRID) [PMID 31723608]; MTMR6 (BioGRID) [PMID 33545068]; MTPAP (BioGRID) [PMID 33545068]; MTX1 (BioGRID) [PMID 31723608]; MTX2 (BioGRID) [PMID 31723608]; MUC1 (HPRD) [PMID 10859271]; MYEOV (IntAct) [PMID 32814053]; MYH3 (IntAct/BioGRID) [PMID 23414517]; MYH6 (BioGRID) [PMID 25859013]; MYH9 (BioGRID) [PMID 33545068]; MYL1 (BioGRID) [PMID 33545068]; MYL6 (BioGRID) [PMID 33545068]; MYL9 (BioGRID) [PMID 33545068]; MYO19 (BioGRID) [PMID 31723608]; MYO6 (BioGRID) [PMID 15837803, 19805065, 20161783, 26451915, 26971995, 31371777]; NAA10 (BioGRID) [PMID 33545068]; NAA40 (BioGRID) [PMID 33545068]; NARS1 (BioGRID) [PMID 33961781].
OPTN interacts with NBR1 (BioGRID) [PMID 33545068]; NCL (BioGRID) [PMID 33545068]; NCOA3 (IntAct) [PMID 32814053]; NCOA4 (BioGRID) [PMID 33545068]; NDRG1 (BioGRID) [PMID 33961781]; NDUFA8 (BioGRID) [PMID 31723608]; NDUFAF2 (IntAct) [PMID 20195357]; NDUFB10 (BioGRID) [PMID 31723608]; NDUFV1 (IntAct/BioGRID) [PMID 32814053, 33545068]; NEB (IntAct/BioGRID) [PMID 23414517]; NEMF (BioGRID) [PMID 33545068]; NFE2L2 (BioGRID) [PMID 33628368]; NIP7 (IntAct) [PMID 32814053]; NLE1 (BioGRID) [PMID 33545068]; NMRAL1 (IntAct) [PMID 32814053]; NOP56 (BioGRID) [PMID 33545068]; NPEPL1 (BioGRID) [PMID 33545068]; NRL (IntAct/BioGRID) [PMID 23956131]; NUDCD2 (IntAct) [PMID 32814053]; NUP50 (BioGRID) [PMID 33545068]; OAT (BioGRID) [PMID 33545068]; OCIAD1 (BioGRID) [PMID 31723608]; OFCC1 (IntAct) [PMID 32814053]; OPA1 (BioGRID) [PMID 31723608]; OPTC (HPRD) [PMID 11641609].
OPTN interacts with OSBPL8 (BioGRID) [PMID 33545068]; P2RY4 (IntAct) [PMID 32814053]; P3H3 (IntAct) [PMID 32814053]; PAIP1 (BioGRID) [PMID 33545068]; PAK2 (BioGRID) [PMID 31723608]; PALLD (BioGRID) [PMID 33545068]; PALM2AKAP2 (IntAct) [PMID 32814053]; PALS2 (IntAct/BioGRID) [PMID 21903422]; PAPSS2 (IntAct) [PMID 32814053]; PARK7 (BioGRID) [PMID 33545068]; PAXX (IntAct) [PMID 32814053]; PCBP2 (BioGRID) [PMID 33545068]; PDCD11 (BioGRID) [PMID 33545068]; PDE4D (IntAct) [PMID 32814053]; PDZK1IP1 (IntAct) [PMID 32814053]; PEX16 (IntAct) [PMID 32814053]; PFAS (BioGRID) [PMID 31723608]; PGRMC2 (BioGRID) [PMID 31723608]; PIAS4 (BioGRID) [PMID 21988832]; PICK1 (IntAct/BioGRID) [PMID 32296183]; PIK3C3 (BioGRID) [PMID 33545068]; PLTP (IntAct) [PMID 32814053]; PNP (BioGRID) [PMID 33545068]; POLD2 (BioGRID) [PMID 33545068]; POLR2C (BioGRID) [PMID 33545068].
OPTN interacts with POU6F2 (IntAct/BioGRID) [PMID 32296183]; PPARG (IntAct) [PMID 20195357]; PPM1G (BioGRID) [PMID 31723608]; PPP1R11 (IntAct) [PMID 32814053]; PPP1R7 (BioGRID) [PMID 35831314]; PPP2R5D (BioGRID) [PMID 33545068]; PRKAA1 (BioGRID) [PMID 36736316]; PRKAA2 (BioGRID) [PMID 36736316]; PRKCI (BioGRID) [PMID 31723608, 33545068]; PRKN (BioGRID) [PMID 25294927, 31723608]; PROS1 (IntAct) [PMID 32814053]; PRPF8 (BioGRID) [PMID 33545068]; PSMB4 (BioGRID) [PMID 33545068]; PSMC2 (IntAct) [PMID 32814053]; PTGFRN (BioGRID) [PMID 33961781]; QARS1 (BioGRID) [PMID 33545068]; QKI (IntAct) [PMID 32814053]; QTRT2 (BioGRID) [PMID 33545068]; RAB10 (IntAct/BioGRID) [PMID 25416956, 30945962]; RAB11A (BioGRID) [PMID 16905101, 17626244, 24056041]; RAB11B (BioGRID/HPRD) [PMID 11495908, 24056041]; RAB12 (BioGRID) [PMID 23357852]; RAB14 (BioGRID) [PMID 19702578]; RAB1B (BioGRID) [PMID 31723608, 33545068]; RAB25 (BioGRID) [PMID 24056041].
OPTN interacts with RAB3IL1 (IntAct/BioGRID) [PMID 26186194, 28514442, 33961781]; RAB5B (BioGRID) [PMID 31723608]; RAB7A (BioGRID) [PMID 31723608, 33545068]; RAB8A (BIND/IntAct/BioGRID/HPRD) [PMID 11137014, 20085643, 20161783, 20388642, 20634958, 22854040 and 1 more]; RAB9A (BioGRID) [PMID 33545068]; RAC1 (BioGRID) [PMID 33545068]; RAD23B (BioGRID) [PMID 31723608]; RAN (BioGRID) [PMID 33545068]; RAP1B (BioGRID) [PMID 33961781]; RAP1GDS1 (IntAct) [PMID 32814053]; RAPSN (IntAct) [PMID 32814053]; RARA (IntAct) [PMID 32814053]; RARS1 (BioGRID) [PMID 33545068]; RASSF2 (IntAct) [PMID 32814053]; RB1CC1 (BioGRID) [PMID 31723608]; RBM12 (IntAct/BioGRID) [PMID 25910212, 32296183, 33961781]; RDH13 (BioGRID) [PMID 33545068]; RECQL (BioGRID) [PMID 33545068]; RETREG3 (IntAct) [PMID 32814053]; RETSAT (BioGRID) [PMID 33545068]; RFFL (BioGRID) [PMID 30659120]; RHOA (BioGRID) [PMID 33961781]; RIPK1 (BioGRID) [PMID 17702576, 21408173, 22675546, 27552911]; RMDN3 (BioGRID) [PMID 31723608]; RNF11 (BIND/IntAct/BioGRID/HPRD) [PMID 15231748].
OPTN interacts with RNF111 (IntAct) [PMID 32814053]; RNF112 (IntAct) [PMID 32814053]; RNF216 (IntAct/BioGRID) [PMID 32296183]; RNF31 (BioGRID) [PMID 31723608]; RNF5 (IntAct) [PMID 32814053]; ROCK2 (BioGRID) [PMID 33545068]; RP9 (BioGRID) [PMID 33545068]; RPA1 (BioGRID) [PMID 33545068]; RPL12 (BioGRID) [PMID 33545068]; RPL19 (BioGRID) [PMID 33545068]; RPL26L1 (BioGRID) [PMID 33545068]; RPL27 (BioGRID) [PMID 33545068]; RPL37A (IntAct) [PMID 20195357]; RPLP0 (BioGRID) [PMID 33545068]; RPP25 (IntAct) [PMID 32814053]; RPS25 (BioGRID) [PMID 33545068]; RPS27A (IntAct/BioGRID) [PMID 25026213, 33545068]; RSL1D1 (BioGRID) [PMID 33545068]; RTN3 (IntAct) [PMID 20195357]; S100A1 (IntAct) [PMID 32814053]; S100A11 (BioGRID) [PMID 33545068]; SAR1A (BioGRID) [PMID 31723608]; SCAMP3 (BioGRID) [PMID 33545068]; SCO2 (BioGRID) [PMID 31723608]; SDC2 (BioGRID) [PMID 33545068].
OPTN interacts with SDC4 (BioGRID) [PMID 33545068]; SDCBP (IntAct/BioGRID) [PMID 32296183]; SEC24A (BioGRID) [PMID 31723608]; SEC24C (BioGRID) [PMID 33545068]; SEC31A (BioGRID) [PMID 33545068]; SERPINB6 (BioGRID) [PMID 33545068]; SF3B4 (BioGRID) [PMID 33545068]; SFXN1 (BioGRID) [PMID 33961781]; SGSM1 (IntAct) [PMID 32814053]; SGTA (BioGRID) [PMID 31723608]; SHOC2 (BioGRID) [PMID 33545068]; SLC25A46 (BioGRID) [PMID 31723608]; SLC2A13 (IntAct) [PMID 32814053]; SLC39A1 (IntAct) [PMID 32814053]; SLC39A14 (BioGRID) [PMID 33545068]; SLF2 (IntAct/BioGRID) [PMID 20195357]; SLMAP (IntAct/BioGRID) [PMID 23414517]; SMAD1 (IntAct) [PMID 32814053]; SMAD2 (BioGRID) [PMID 33545068]; SMARCD1 (IntAct) [PMID 32814053]; SMCHD1 (BioGRID) [PMID 33961781]; SMPX (BioGRID) [PMID 31723608]; SMUG1 (IntAct) [PMID 32814053]; SNRNP70 (BioGRID) [PMID 33545068]; SNRPD2 (BioGRID) [PMID 30833792].
OPTN interacts with SNW1 (IntAct) [PMID 32814053]; SNX3 (BioGRID) [PMID 31723608]; SNX6 (IntAct/BioGRID) [PMID 23414517]; SOD1 (BioGRID) [PMID 23178947, 32014991]; SPATS1 (IntAct) [PMID 32814053]; SPHK2 (IntAct) [PMID 32814053]; SQSTM1 (IntAct/BioGRID) [PMID 25026213, 31723608, 33545068]; SRP9 (BioGRID) [PMID 33545068]; ST8SIA1 (IntAct) [PMID 32814053]; STAM (BioGRID) [PMID 31723608]; STAT3 (BioGRID) [PMID 33545068]; STIM1 (IntAct) [PMID 32814053]; STX12 (IntAct/BioGRID) [PMID 26186194, 28514442, 33961781]; SUB1 (BioGRID) [PMID 30833792]; SUCLA2 (IntAct) [PMID 32814053]; SUGT1 (BioGRID) [PMID 33545068]; SURF6 (BioGRID) [PMID 33545068]; SYNE1 (BioGRID) [PMID 33545068]; SYNE2 (BioGRID) [PMID 33545068]; SYNE4 (IntAct) [PMID 32814053]; SYNGAP1 (IntAct) [PMID 20195357]; SYNJ2BP (BioGRID) [PMID 31723608]; TARDBP (BioGRID) [PMID 33545068]; TARS1 (IntAct) [PMID 32814053]; TAX1BP1 (BioGRID) [PMID 19609363, 33545068].
OPTN interacts with TBC1D15 (IntAct/BioGRID) [PMID 25416956, 31723608, 32296183, 32814053, 33545068]; TBC1D17 (IntAct/BioGRID/HPRD) [PMID 16189514, 22854040, 31723608]; TBK1 (IntAct/BioGRID) [PMID 18307994, 20174559, 21903422, 23414517, 25803835, 25923723 and 12 more]; TEAD1 (IntAct) [PMID 32814053]; TERF1 (IntAct) [PMID 32814053]; TFRC (BioGRID) [PMID 20085643, 20161783, 20634958, 23357852]; THADA (IntAct) [PMID 32814053]; THAP6 (IntAct) [PMID 32814053]; THOP1 (IntAct/BioGRID) [PMID 31723608, 32814053]; THUMPD1 (BioGRID) [PMID 33961781]; TIPRL (BioGRID) [PMID 33545068]; TMED9 (BioGRID) [PMID 31723608]; TNF (BioGRID) [PMID 22675546, 27307491]; TNFAIP3 (IntAct/BioGRID) [PMID 30561431]; TNFRSF1A (BioGRID) [PMID 22675546]; TNIP1 (IntAct/BioGRID) [PMID 21516116, 21988832, 23414517, 25416956, 25910212, 26871637 and 7 more]; TOM1 (BioGRID) [PMID 31371777]; TOMM20 (BioGRID) [PMID 31723608]; TOMM40 (BioGRID) [PMID 31723608, 33961781]; TOMM70 (BioGRID) [PMID 31723608]; TOR1A (IntAct) [PMID 32814053]; TRADD (BioGRID) [PMID 17702576]; TRAF3 (BioGRID) [PMID 20174559]; TRAPPC5 (BioGRID) [PMID 30833792]; TRIM16 (IntAct/BioGRID) [PMID 28514442].
OPTN interacts with TRIM21 (BioGRID) [PMID 36692217]; TRIM67 (BioGRID) [PMID 36215168]; TRIP13 (BioGRID) [PMID 33545068]; TTLL12 (BioGRID) [PMID 33961781]; TTN (IntAct/BioGRID) [PMID 23414517]; TUBA1B (BioGRID) [PMID 33545068]; TUT7 (IntAct) [PMID 32814053]; UBA1 (IntAct) [PMID 25026213]; UBA3 (BioGRID) [PMID 33961781]; UBA52 (IntAct) [PMID 25026213]; UBAP2L (BioGRID) [PMID 31723608]; UBB (IntAct/BioGRID) [PMID 23414517, 25026213, 31723608]; UBC (IntAct/BioGRID) [PMID 17702576, 18212736, 19285159, 21408173, 21617041, 21862579 and 14 more]; UBE2A (IntAct) [PMID 32814053]; UBE2L3 (IntAct) [PMID 25026213]; UBE2S (BioGRID) [PMID 33545068]; UBQLN1 (BioGRID) [PMID 31723608]; UBXN1 (BioGRID) [PMID 31723608, 33545068]; UFL1 (BioGRID) [PMID 33545068]; UGDH (BioGRID) [PMID 31723608]; ULK1 (BioGRID) [PMID 31723608]; UQCRC2 (BioGRID) [PMID 33545068]; UQCRQ (IntAct/BioGRID) [PMID 20195357]; USP10 (BioGRID) [PMID 33545068]; USP2 (IntAct/BioGRID) [PMID 25026213, 32296183].
OPTN interacts with USP5 (BioGRID) [PMID 35831314]; VCL (IntAct) [PMID 32814053]; VCP (IntAct/BioGRID) [PMID 23414517, 31723608]; VILL (IntAct) [PMID 32814053]; VPS37A (BioGRID) [PMID 31723608]; VWF (IntAct/BioGRID) [PMID 23414517]; WARS1 (BioGRID) [PMID 33545068]; WASHC3 (IntAct/BioGRID/HPRD) [PMID 16189514, 21516116, 25416956, 25910212, 26871637, 31515488 and 1 more]; WDFY3 (IntAct) [PMID 32814053]; WDFY4 (IntAct) [PMID 32814053]; WDR12 (BioGRID) [PMID 33545068]; WDR20 (IntAct/BioGRID) [PMID 19615732, 28514442, 33961781]; WDR41 (IntAct) [PMID 27103069]; WFS1 (IntAct) [PMID 32814053]; WIPI1 (BioGRID) [PMID 33499712]; WIPI2 (BioGRID) [PMID 29133525, 31723608]; WWP2 (BioGRID) [PMID 35331737]; XPOT (BioGRID) [PMID 33545068]; XRCC5 (BioGRID) [PMID 33545068]; XRCC6 (BioGRID) [PMID 33545068]; YARS1 (BioGRID) [PMID 33545068]; YWHAB (IntAct/BioGRID) [PMID 21903422]; YWHAG (IntAct/BioGRID) [PMID 21903422, 36931259]; YWHAH (IntAct/BioGRID) [PMID 21903422, 36931259]; YWHAQ (IntAct/BioGRID) [PMID 21903422].
OPTN interacts with YWHAZ (IntAct/BioGRID) [PMID 21903422]; ZBTB14 (IntAct) [PMID 32814053]; ZBTB48 (IntAct) [PMID 32814053]; ZDHHC17 (IntAct/BioGRID) [PMID 24705354]; ZFYVE1 (BioGRID) [PMID 31723608]; ZGPAT (IntAct) [PMID 32814053]; ZHX1-C8orf76 (IntAct) [PMID 32814053]; ZKSCAN1 (IntAct) [PMID 32814053]; ZMAT2 (IntAct) [PMID 20195357, 32814053]; ZMPSTE24 (BioGRID) [PMID 33961781]; ZMYM4 (IntAct) [PMID 32814053]; ZMYM6 (IntAct/BioGRID) [PMID 28514442, 33961781]; ZNF17 (IntAct/BioGRID) [PMID 32296183]; ZNF181 (IntAct/BioGRID) [PMID 23414517]; ZNF281 (IntAct) [PMID 32814053]; ZNF302 (IntAct/BioGRID) [PMID 23414517, 32814053]; ZNF329 (IntAct/BioGRID) [PMID 25416956]; ZNF384 (IntAct/BioGRID) [PMID 21903422]; ZNF398 (IntAct/BioGRID) [PMID 25416956]; ZNF419 (IntAct) [PMID 32814053]; ZNF426 (IntAct/BioGRID) [PMID 23414517, 32296183]; ZNF444 (IntAct) [PMID 32814053]; ZNF446 (IntAct) [PMID 32814053]; ZNF488 (IntAct) [PMID 32814053]; ZNF597 (IntAct) [PMID 32814053].
OPTN interacts with ZNF670 (IntAct/BioGRID) [PMID 25416956, 32296183]; ZNF711 (IntAct/BioGRID) [PMID 23414517]; ZYG11B (IntAct) [PMID 32814053].
OPTN is in a complex with HTT (CORUM) [PMID 11137014]; RAB8A (CORUM) [PMID 11137014].